Organism: Homo sapiens
Source: Human Phenotype Ontology gene annotations

Genes with this phenotype in their diseases (2):
- ARSL (arylsulfatase L): X-linked chondrodysplasia punctata 1 (OMIM:302950)
- TFAP2A (transcription factor AP-2 alpha): branchiooculofacial syndrome (OMIM:113620)

Phenotype: Short nasal septum
Reduced superior to inferior length of the nasal septum.
Identifier: HP:0000420
Synonyms: Decreased length of nasal septum; Decreased length of septum of nose; Short septum of nose
Parent terms: is a Abnormal nasal septum morphology
